Organism: Homo sapiens
Source: Enrichr library BioPlex 2017
Set type: proteins that physically interact with the named protein or belong to its complex
Resource: http://bioplex.hms.harvard.edu/

Genes (14):
- CCT6B (chaperonin containing TCP1 subunit 6B)
- CCT3 (chaperonin containing TCP1 subunit 3)
- SLC30A4 (solute carrier family 30 member 4)
- MTOR (mechanistic target of rapamycin kinase)
- MELK (maternal embryonic leucine zipper kinase)
- ACAT2 (acetyl-CoA acetyltransferase 2)
- PRAME (PRAME nuclear receptor transcriptional regulator)
- FOXF2 (forkhead box F2)
- CCT2 (chaperonin containing TCP1 subunit 2)
- RICTOR (RPTOR independent companion of MTOR complex 2)
- CLMP (CXADR like cell adhesion molecule)
- CCT7 (chaperonin containing TCP1 subunit 7)
- LYPLA2 (lysophospholipase 2)
- TUBA4A (tubulin alpha 4a)

Gene list: MLST8
